Organism: Homo sapiens
Source: DGIdb

Targets (4):
- CYP1A2 (cytochrome P450 family 1 subfamily A member 2): DTC
- CYP3A4 (cytochrome P450 family 3 subfamily A member 4): DTC
- HPGD (15-hydroxyprostaglandin dehydrogenase): DTC
- USP1 (ubiquitin specific peptidase 1): DTC

Compound: KHELLIN
